GO term: prostaglandin biosynthetic process
Species: Mus musculus
Database: Gene Ontology annotations
Description: The chemical reactions and pathways resulting in the formation of prostaglandins, any of a group of biologically active metabolites which contain a cyclopentane ring.
Identifier: GO:0001516
Synonyms: prostaglandin anabolism; prostaglandin biosynthesis; prostaglandin formation; prostaglandin synthesis
Parent terms: is a prostaglandin metabolic process; is a prostanoid biosynthetic process
Child terms with annotated genes: cyclooxygenase pathway (13)
Aspect: biological process
Evidence codes: IBA biological aspect of ancestor; IDA direct assay; IEA electronic annotation; IMP mutant phenotype; ISO sequence orthology; ISS sequence or structural similarity

Genes annotated directly (19):
- Ptges (prostaglandin E synthase): involved in, IDA PMID:11795891; ISS; IBA; IEA; 1 more
- Ptges3 (prostaglandin E synthase 3): acts upstream of or within, IMP PMID:17438133 | involved in, ISS; IBA; IEA; ISO
- Pla2g4a (phospholipase A2, group IVA (cytosolic, calcium-dependent)): involved in, IMP PMID:9403692; IMP PMID:9403693; ISS; IEA; 1 more
- Ptges3l (prostaglandin E synthase 3 like): involved in, IEA
- Tbxas1 (thromboxane A synthase 1, platelet): involved in, ISS; IEA; ISO
- Mif (macrophage migration inhibitory factor (glycosylation-inhibiting factor)): involved in, IEA; ISO
- Daglb (diacylglycerol lipase, beta): involved in, IMP PMID:23103940
- Pnpla8 (patatin-like phospholipase domain containing 8): involved in, IEA; ISO
- Pla2g4f (phospholipase A2, group IVF): acts upstream of or within, IDA PMID:17293613
- Ptgis (prostaglandin I2 (prostacyclin) synthase): involved in, IEA; ISS; IBA; ISO
- Prxl2b (peroxiredoxin like 2B): involved in, IDA PMID:18006499; IBA
- Cd74 (CD74 antigen (invariant polypeptide of major histocompatibility complex, class II antigen-associated)): involved in, ISS; IEA; ISO
- Sigmar1 (sigma non-opioid intracellular receptor 1): involved in, ISO; IEA
- Hpgds (hematopoietic prostaglandin D synthase): involved in, IEA
- Pla2g10 (phospholipase A2, group X): involved in, IDA PMID:27292189
- Ptgs2 (prostaglandin-endoperoxide synthase 2): involved in, IDA PMID:12925531; IEA; ISO
- Ptges2 (prostaglandin E synthase 2): involved in, IEA
- Ptgs1 (prostaglandin-endoperoxide synthase 1): acts upstream of or within, IMP PMID:12093889 | involved in, IEA; ISO
- Ptgds (prostaglandin D2 synthase (brain)): involved in, IDA PMID:17715133; ISS; ISO; IEA

Further genes annotated to more specific terms (3):
Sco1 Cthrc1 Sphk1
